Organism: Sus scrofa
Source: Gene Ontology annotations
Aspect: biological process
Evidence codes: IEA electronic annotation

Genes annotated directly (1):
- NME1: involved in, IEA

Further genes annotated to more specific terms (49):
- A0A287AZQ6
- A0A287BQC1
- A0A8W4FKI6
- ADPGK (ADP dependent glucokinase)
- AK1 (adenylate kinase 1)
- AK2 (adenylate kinase 2)
- AK3 (adenylate kinase 3)
- ALDOA (aldolase, fructose-bisphosphate A)
- ALDOB (aldolase, fructose-bisphosphate B)
- ALDOC (aldolase, fructose-bisphosphate C)
- BPGM (bisphosphoglycerate mutase)
- CAD (carbamoyl-phosphate synthetase 2, aspartate transcarbamylase, and dihydroorotase)
- CMPK1 (cytidine/uridine monophosphate kinase 1)
- CMPK2 (cytidine/uridine monophosphate kinase 2)
- DTYMK (deoxythymidylate kinase)
- ENO1 (enolase 1)
- ENO2 (enolase 2)
- ENO3 (enolase 3)
- ENO4 (enolase 4)
- ENTPD1 (ectonucleoside triphosphate diphosphohydrolase 1)
- ENTPD2 (ectonucleoside triphosphate diphosphohydrolase 2)
- ENTPD3 (ectonucleoside triphosphate diphosphohydrolase 3)
- ENTPD4 (ectonucleoside triphosphate diphosphohydrolase 4)
- ENTPD6 (ectonucleoside triphosphate diphosphohydrolase 6)
- ENTPD7 (ectonucleoside triphosphate diphosphohydrolase 7)
- ENTPD8 (ectonucleoside triphosphate diphosphohydrolase 8)
- GAPDH (glyceraldehyde-3-phosphate dehydrogenase)
- GAPDHS (glyceraldehyde-3-phosphate dehydrogenase, spermatogenic)
- GPI (glucose-6-phosphate isomerase)
- GUK1 (guanylate kinase 1)
- HK1 (hexokinase 1)
- HK2 (hexokinase 2)
- HK3 (hexokinase 3)
- HKDC1 (hexokinase domain containing 1)
- NT5E (5'-nucleotidase ecto)
- NUDT18 (nudix hydrolase 18)
- PFKFB2 (6-phosphofructo-2-kinase/fructose-2,6-biphosphatase 2)
- PFKL (phosphofructokinase, liver type)
- PFKM (phosphofructokinase, muscle)
- PFKP (phosphofructokinase, platelet)
- PGAM1 (phosphoglycerate mutase 1)
- PGAM2 (phosphoglycerate mutase 2)
- PGK1 (phosphoglycerate kinase 1)
- PGK2 (phosphoglycerate kinase 2)
- PKLR (pyruvate kinase L/R)
- PKM (pyruvate kinase M1/2)
- RRM1 (ribonucleotide reductase catalytic subunit M1)
- TPI1 (triosephosphate isomerase 1)
- UCP2 (uncoupling protein 2)

GO term: nucleoside diphosphate metabolic process
The chemical reactions and pathways involving a nucleoside diphosphate, a compound consisting of a nucleobase linked to a deoxyribose or ribose sugar esterified with diphosphate on the sugar.
Identifier: GO:0009132
Synonyms: nucleoside diphosphate metabolism
Parent terms: is a nucleoside phosphate metabolic process
Child terms with annotated genes: nucleoside diphosphate biosynthetic process (11); nucleoside diphosphate catabolic process (37); purine nucleoside diphosphate metabolic process (38); pyrimidine nucleoside diphosphate metabolic process (8); ribonucleoside diphosphate metabolic process (45)
